Organism: Homo sapiens
Source: Enrichr library Rare Diseases GeneRIF Gene Lists
Set type: genes associated with a disease
Resource: https://www.ncbi.nlm.nih.gov/gene/about-generif

Genes (129):
- ATXN1 (ataxin 1)
- CCNF (cyclin F)
- HSPB1 (heat shock protein family B (small) member 1)
- NEFH (neurofilament heavy chain)
- ELAVL1 (ELAV like RNA binding protein 1)
- SETX (senataxin)
- SQSTM1 (sequestosome 1)
- HSPB8 (heat shock protein family B (small) member 8)
- DCTN1 (dynactin subunit 1)
- MIR338 (microRNA 338)
- PNPLA6 (patatin like domain 6, lysophospholipase)
- SLC52A2 (solute carrier family 52 member 2)
- SLC1A2 (solute carrier family 1 member 2)
- P4HB (prolyl 4-hydroxylase subunit beta)
- KIF5A (kinesin family member 5A)
- MAPT (microtubule associated protein tau)
- VCP (valosin containing protein)
- MATR3 (matrin 3)
- HSPA8 (heat shock protein family A (Hsp70) member 8)
- FIG4 (FIG4 phosphoinositide 5-phosphatase)
- TIA1 (TIA1 cytotoxic granule associated RNA binding protein)
- RAB1A (RAB1A, member RAS oncogene family)
- IGHMBP2 (immunoglobulin mu DNA binding protein 2)
- CAMK1G (calcium/calmodulin dependent protein kinase IG)
- SIGMAR1 (sigma receptor chaperone 1)
- SPG11 (SPG11 vesicle trafficking associated, spatacsin)
- GLE1 (GLE1 RNA export mediator)
- HTT (huntingtin)
- UBQLN1 (ubiquilin 1)
- APP (amyloid beta precursor protein)
- HINT1 (histidine triad nucleotide binding protein 1)
- BICD2 (BICD cargo adaptor 2)
- RBM45 (RNA binding motif protein 45)
- TAF15 (TATA-box binding protein associated factor 15)
- SNCA (synuclein alpha)
- P2RX7 (purinergic receptor P2X 7)
- CHCHD10 (coiled-coil-helix-coiled-coil-helix domain containing 10)
- CST3 (cystatin C)
- PINK1 (PTEN induced kinase 1)
- SOD1 (superoxide dismutase 1)
- RAB29 (RAB29, member RAS oncogene family)
- PPARGC1A (PPARG coactivator 1 alpha)
- TNPO1 (transportin 1)
- TREM2 (triggering receptor expressed on myeloid cells 2)
- CHMP2B (charged multivesicular body protein 2B)
- HDAC6 (histone deacetylase 6)
- LRRK2 (leucine rich repeat kinase 2)
- SCN3A (sodium voltage-gated channel alpha subunit 3)
- PFN1 (profilin 1)
- SS18L1 (SS18L1 subunit of BAF chromatin remodeling complex)
- UNC13A (unc-13 homolog A)
- HNRNPA1 (heterogeneous nuclear ribonucleoprotein A1)
- TFG (trafficking from ER to golgi regulator)
- NAIP (NLR family apoptosis inhibitory protein)
- TARDBP (TAR DNA binding protein)
- IGF1R (insulin like growth factor 1 receptor)
- ZNF512B (zinc finger protein 512B)
- PLS3 (plastin 3)
- PRMT1 (protein arginine methyltransferase 1)
- EXOSC8 (exosome component 8)
- GARS1 (glycyl-tRNA synthetase 1)
- SLC52A1 (solute carrier family 52 member 1)
- KCNIP1 (potassium voltage-gated channel interacting protein 1)
- CHGB (chromogranin B)
- PON1 (paraoxonase 1)
- HSF1 (heat shock transcription factor 1)
- ERBB4 (erb-b2 receptor tyrosine kinase 4)
- SLC52A3 (solute carrier family 52 member 3)
- KEAP1 (kelch like ECH associated protein 1)
- HNRNPA3 (heterogeneous nuclear ribonucleoprotein A3)
- GRN (granulin precursor)
- ATP7A (ATPase copper transporting alpha)
- DYNC1H1 (dynein cytoplasmic 1 heavy chain 1)
- GPNMB (glycoprotein nmb)
- REEP1 (receptor accessory protein 1)
- TRPV4 (transient receptor potential cation channel subfamily V member 4)
- GSTP1 (glutathione S-transferase pi 1)
- VEGFA (vascular endothelial growth factor A)
- SMN1 (survival of motor neuron 1, telomeric)
- PTEN (phosphatase and tensin homolog)
- TUBA4A (tubulin alpha 4a)
- NFE2L2 (NFE2 like bZIP transcription factor 2)
- NRG1 (neuregulin 1)
- GEMIN5 (gem nuclear organelle associated protein 5)
- GDNF (glial cell derived neurotrophic factor)
- EPHA4 (EPH receptor A4)
- APOE (apolipoprotein E)
- ALS2 (alsin Rho guanine nucleotide exchange factor ALS2)
- KIFAP3 (kinesin associated protein 3)
- GPX3 (glutathione peroxidase 3)
- MTHFR (methylenetetrahydrofolate reductase)
- MTOR (mechanistic target of rapamycin kinase)
- NEFL (neurofilament light chain)
- FUS (FUS DNA/RNA binding protein)
- VAPB (VAMP associated protein B and C)
- BSCL2 (BSCL2 lipid droplet biogenesis associated, seipin)
- SMN2 (survival of motor neuron 2, centromeric)
- AR (androgen receptor)
- NEK1 (NIMA related kinase 1)
- SYNE1 (spectrin repeat containing nuclear envelope protein 1)
- C9orf72 (C9orf72-SMCR8 complex subunit)
- IGF1 (insulin like growth factor 1)
- TNF (tumor necrosis factor)
- CYBB (cytochrome b-245 beta chain)
- PARK7 (Parkinsonism associated deglycase)
- ANG (angiogenin)
- HDAC1 (histone deacetylase 1)
- OPTN (optineurin)
- ASAH1 (N-acylsphingosine amidohydrolase 1)
- SUSD2 (sushi domain containing 2)
- MIR9-1 (microRNA 9-1)
- PRKN (parkin RBR E3 ubiquitin protein ligase)
- UBQLN2 (ubiquilin 2)
- TMEM106B (transmembrane protein 106B)
- ATXN2 (ataxin 2)
- ARHGEF28 (Rho guanine nucleotide exchange factor 28)
- MIR206 (microRNA 206)
- ATL1 (atlastin GTPase 1)
- HFE (homeostatic iron regulator)
- DNAJB2 (DnaJ heat shock protein family (Hsp40) member B2)
- RHOT1 (ras homolog family member T1)
- PDIA3 (protein disulfide isomerase family A member 3)
- HNRNPA2B1 (heterogeneous nuclear ribonucleoprotein A2/B1)
- PLEKHG5 (pleckstrin homology and RhoGEF domain containing G5)
- EXOSC3 (exosome component 3)
- ADORA2A (adenosine A2a receptor)
- TBK1 (TANK binding kinase 1)
- PABPC1 (poly(A) binding protein cytoplasmic 1)
- GAN (gigaxonin)

Set: Primary lateral sclerosis
